Organism: Canis lupus familiaris
Source: Gene Ontology annotations
Aspect: molecular function
Evidence codes: IEA electronic annotation

Genes annotated directly (1):
- FICD (FIC domain protein adenylyltransferase): enables, IEA

GO term: AMPylase activity
Catalysis of the reaction: ATP + protein = diphosphate + adenylyl-protein; mediates the addition of an adenylyl (adenosine 5'-monophosphate; AMP group) to L-serine, L-threonine, and L-tyrosine residues in target proteins.
Identifier: GO:0070733
Synonyms: adenosine monophosphate-protein transferase activity
Parent terms: is a adenylyltransferase activity
